# Anoxia

Organism: Homo sapiens
Source: Harmonizome dataset DisGeNET Gene-Phenotype Associations
Set type: phenotype
Association: gene-phenotype associations curated from genetic association studies
Measurement: genetic association by data aggregation from genome-wide association and other genetic association studies

absence or almost complete absence of oxygen from inspired gases, in blood or tissues (Mammalian Phenotype Ontology, MP_0002316)

Genes (287):
ACADVL, ACO1, ACTB, ADA, ADA2, ADK, ADM, ADORA2B, AFP, AHCY, AHR, AKT1, ALDH1L1, ALDOB, ALOX15, ALOX5AP, ANG, ANGPT1, ANGPT2, ANGPT4, APOA1, APOE, APP, AR, ARNT,
ASCL2, ASPH, ATF4, ATM, ATP5F1B, ATR, AURKA, BAK1, BARD1, BAX, BCL2, BCL2L1, BDNF, BHLHE40, BHLHE41, BIRC3, BIRC5, BNIP3, BNIP3L, BRCA1, CA9, CAD, CALCRL, CAPN1, CASP3,
CASP9, CCL2, CCN1, CCN2, CCND1, CFLAR, CFTR, CHRM1, CHRM2, CIRBP, CNMD, CPA2, CREB1, CS, CSF1, CSNK2A1, CTBP1, CTRB1, CX3CL1, CX3CR1, CXCL12, CXCL8, CXCR4, CYGB, CYP19A1,
CYP2J2, DCD, DDIT4, DUSP1, EDN1, EDN2, EDNRB, EFNA3, EGLN1, EGLN3, EGR1, EIF2AK3, ENG, ENTPD1, EPAS1, EPO, EPOR, ERBB2, ERO1A, ERRFI1, ERVW-1, ESD, ESR1, ESRRA, ESRRB,
ESRRG, F7, FAS, FASN, FLT1, FOS, FOXP1, GAPDH, GDF10, GJB1, GLG1, GNAS, HDAC1, HDAC2, HGF, HGFAC, HIF1A, HLA-G, HMGA1, HMOX1, HSD11B2, HSP90B1, HSPA1B, HSPA5, ICAM1,
IFNG, IGF1, IGFBP1, IGFBP3, IGFBP7, IL10, IL1B, IL6, ILK, INHBA, IREB2, ITGAM, ITGB1, ITGB3, ITPR1, ITPR2, JAK1, JAK2, JUN, KAT2B, KCNA5, KCNH2, KCNK13, KCNK2, KCNK9,
KCNMA1, KCNMB1, KCNN2, KDM3A, KDM4B, KDM4C, KDR, KITLG, KLF6, LCK, LEP, MAP2K1, MAP2K2, MAPK1, MAPK14, MAPK3, MIF, MMP1, MMP9, MNS1, MPO, MT-ND5, MT2A, MTOR, MUC1,
MYC, NAA10, NBN, NDRG1, NFKB1, NME1, NOS1, NOS2, NOS3, NOTCH1, NOX1, NOX4, NPPA, P2RX2, P2RX3, P4HA1, P4HTM, PARK7, PCK2, PDE3A, PDGFB, PDIA2, PDYN, PFKFB3, PFKFB4,
PGF, PHLDA2, PLA2G6, PLAT, PLAUR, PLIN2, PLK3, PMAIP1, POMC, PPP1CC, PPP1R10, PPP1R8, PRDX1, PRKAA1, PRKAA2, PRKACA, PRKCD, PSEN1, PTGS2, RBM3, RORA, RPS14, RPS2, RUNX2, SARDH,
SCD, SCN5A, SERPINB5, SERPINF1, SGK1, SIAH2, SLC15A1, SLC16A4, SLC2A1, SLC2A3, SLC4A1, SMAD3, SMC1A, SOAT1, SOD2, SOD3, SOX9, SP1, SPHK1, SPHKAP, SPINT2, SPTLC1, SRC, SREBF1, STAT1,
STAT3, STAT5B, STC1, SUMO1, SYK, TEK, TERT, TFPI, TGFB1, TGFB2, TGFB3, TGFBR1, TGFBR2, THBS1, TKT, TLR2, TLR4, TLR6, TNC, TNF, TNFAIP3, TNFRSF10B, TNFSF10, TP53, TRIB3,
TWIST1, TXN, TXNDC5, TXNIP, UCP2, USF1, USF2, VCAM1, VEGFA, VHL, VRK2, XDH

Link: https://www.disgenet.org/browser/0/1/0/C0752305
